microRNA set: AADN04001795.1
Species: Gallus gallus
Database: miEAA, miRBase Chromosomes mature

microRNAs (1):
- gga-miR-124b
